Transl elong EFTu/EF1A 2
Homo sapiens, Enrichr library Pfam InterPro Domains

Set type: genes whose proteins contain a domain or belong to a family
Resource: ftp://ftp.ebi.ac.uk/pub/databases/interpro/

Genes (16):
- EEF1A2 (eukaryotic translation elongation factor 1 alpha 2)
- HBS1L (HBS1 like translational GTPase)
- GTPBP2 (GTP binding protein 2)
- GTPBP1 (GTP binding protein 1)
- GSPT1 (G1 to S phase transition 1)
- IPR004161
- GUF1 (GTP binding elongation factor GUF1)
- GSPT2 (G1 to S phase transition 2)
- GFM2 (GTP dependent ribosome recycling factor mitochondrial GFM2)
- EEF2 (eukaryotic translation elongation factor 2)
- EIF2S3 (eukaryotic translation initiation factor 2 subunit gamma)
- TUFM (Tu translation elongation factor, mitochondrial)
- GFM1 (G elongation factor mitochondrial 1)
- EFTUD2 (elongation factor Tu GTP binding domain containing 2)
- EIF5B (eukaryotic translation initiation factor 5B)
- EEF1A1 (eukaryotic translation elongation factor 1 alpha 1)
